Gene list: MP_ABNORMAL_AWL_HAIR_MORPHOLOGY
Species: Mus musculus
Database: MSigDB 2026.2.Mm, Mammalian Phenotype Ontology
Description: any structural anomaly of truncal hairs that are straight, but are shorter than guard hairs, and contain two or more air cells in the medulla
Exact source: MP:0000400

Members (13):
Fgf20, Pkp3, Sox2, Cux1, Sox18, Ovol1, Corin, Atp7a, Cdkn1a, Brca1, Ets2, Edar, Acer1
